GO term: protein K33-linked deubiquitination
Species: Sus scrofa
Database: Gene Ontology annotations
Description: A protein deubiquitination process in which a K33-linked ubiquitin chain, i.e. a polymer of ubiquitin formed by linkages between lysine residues at position 33 of the ubiquitin monomers, is removed from a protein.
Identifier: GO:1990168
Parent terms: is a protein deubiquitination
Aspect: biological process
Evidence codes: IEA electronic annotation

Genes annotated directly: involved in, IEA (4):
- USP38 (ubiquitin specific peptidase 38)
- OTUD6A (OTU deubiquitinase 6A)
- YOD1 (YOD1 deubiquitinase)
- ZRANB1 (zinc finger RANBP2-type containing 1)
